# choline metabolic process

Organism: Homo sapiens
Source: Gene Ontology annotations
Aspect: biological process
Evidence codes: IBA biological aspect of ancestor; IDA direct assay; IEA electronic annotation; ISS sequence or structural similarity; NAS non-traceable author statement

The chemical reactions and pathways involving choline (2-hydroxyethyltrimethylammonium), an amino alcohol that occurs widely in living organisms as a constituent of certain types of phospholipids and in the neurotransmitter acetylcholine.

Genes annotated directly (4):
- ALPL (alkaline phosphatase, biomineralization associated): involved in, ISS; IEA
- BCHE (butyrylcholinesterase): involved in, IBA; IEA
- DMGDH (dimethylglycine dehydrogenase): involved in, NAS PMID:10767172; IEA
- ENPP6 (ectonucleotide pyrophosphatase/phosphodiesterase 6): involved in, IDA PMID:15788404; IBA; IEA

Further genes annotated to more specific terms (5):
- SLC22A4 (solute carrier family 22 member 4)
- CHDH (choline dehydrogenase)
- SLC44A1 (solute carrier family 44 member 1)
- SLC44A2 (solute carrier family 44 member 2 (CTL2 blood group))
- ALDH7A1 (aldehyde dehydrogenase 7 family member A1)

Identifier: GO:0019695
Synonyms: choline metabolism
Parent terms: is a metabolic process
Child terms with annotated genes: choline catabolic process (6)
